Relations of Homo sapiens HOXA7 in MSigDB transcription factor motif sets, through Pathway Commons

HOXA7 has its expression controlled by ARNT; CDX2; CUX1; E2F1; EGR1; EGR4; FOXA2; FOXF2; FOXJ2; FOXM1; FOXN1; GATA1; GATA4; GFI1; HIF1A; LEF1; MAX; MAZ; MYC; MYOD1; PAX4; POU2F1; POU6F1; PRRX2; SREBF1.
HOXA7 has its expression controlled by TAL1; TCF3; ZIC1; ZIC3.